Organism: Schizosaccharomyces pombe
Source: PomBase single-locus phenotype annotations

Genes whose perturbation gives this phenotype (5):
- eso1 (mitotic cohesin N-acetyltransferase/DNA polymerase eta Eso1 fusion protein): eso1-pim (amino_acid_mutation, Not assayed or wild type, microscopy) PMID:28343969
- mis4 (adherin Mis4): mis4-367 (amino_acid_mutation, Not assayed or wild type, Western blot assay) PMID:31895039
- pds5 (sister chromatid cohesion factor Pds5): pds5-him (amino_acid_mutation, Not assayed or wild type, microscopy) PMID:28343969
- psm3 (cohesin subunit Psm3): psm3-K105R,K106R (amino_acid_mutation, Not assayed or wild type, Western blot assay) PMID:21300781
- sod2 (manganese superoxide dismutase): sod2deltaMTS (partial_amino_acid_deletion, Not assayed or wild type, Western blot assay) PMID:21295010; sod2-K25R (amino_acid_mutation, Not assayed or wild type, Western blot assay) PMID:21295010

Phenotype: decreased protein acetylation during vegetative growth
A cellular process phenotype observed in the vegetative growth phase of the life cycle in which the acetylation of one or more specific proteins, or of specific protein sites, occurs to a lower extent than normal.
Identifier: FYPO:0002394
Synonyms: reduced protein acetylation during vegetative growth
Parent terms: is a abnormal protein acetylation during vegetative growth
